Organism: Homo sapiens
Source: Harmonizome dataset GeneRIF Biological Term Annotations
Set type: biological term
Association: gene-biological term associations from literature-supported statements describing functions of genes
Measurement: association by literature curation

Genes (124):
S100A9 CAMP IL6 NOS3 MIR155 MTHFR MMP3 MMP7 FBN1 CASP3 PLAU CTSB CDSN DEFA3 ICAM1 COL5A1 ACE NAMPT CTSS CHI3L1 COL1A1 IL6ST OSM C3 PTX3
CRP P2RY12 PLAUR TLR2 MMP1 VDR MLKL TNC S100A12 IL33 MIR146A INHBA SELPLG IGFBP1 SERPINA1 TGFB1 CX3CR1 PGRMC1 EDN1 CDH2 MMP8 ELN CXCL8 PLA2G7 S100A8
RELA BMP2 MMP2 BPI HP PTGS2 AZU1 HSPA1B CCL2 KRT5 HSPB1 CXCL5 IL1B VEGFA LOXL1 KDR SPP1 APOA1 KL OGG1 CX3CL1 LYZ CRH PCSK6 KRT14
FASLG HMGB1 NLRP3 CGB3 PSMB8 GDF5 OLR1 ITGB3 TLR4 BSG ETS1 EGR1 CCL5 TJP1 F13A1 ENG REN SERPINH1 STAT1 DEFB4A PPBP CLDN4 TIMP1 MMP9 CALCA
MAPK14 MIR150 CDK5RAP3 FOXO1 DEFA1 ALOX5 ST2 SFTPC NFKB1 FLOT1 SERPINF1 ERBB2 ATP6V0C PMM2 LBP TNF IL10 FLT1 AQP2 FAS TIMP2 AQP3 AGTR1 GDF15

Gene list: rupture
